Organism: Homo sapiens
Source: miEAA, miRWalk GO mature

microRNAs (5):
hsa-miR-124-3p, hsa-miR-155-5p, hsa-miR-26b-5p, hsa-miR-335-5p, hsa-miR-802

microRNA set: GO0010873 positive regulation of cholesterol esterification
